Organism: Danio rerio
Source: Gene Ontology annotations
Aspect: cellular component
Evidence codes: IBA biological aspect of ancestor; ISS sequence or structural similarity

Genes annotated directly (5):
- csnk2b (casein kinase 2, beta polypeptide): colocalizes with, ISS
- rnf2 (ring finger protein 2): part of, ISS; IBA
- si:cabz01071907.1 (si:cabz01071907.1): part of, IBA
- ubap2l (ubiquitin associated protein 2-like): part of, IBA
- yy1b (YY1 transcription factor b): part of, IBA

Genes annotated directly: part of, ISS (6):
- bmi1a (BMI1 proto-oncogene, polycomb ring finger a)
- bmi1b (BMI1 proto-oncogene, polycomb ring finger b)
- pcgf1 (polycomb group ring finger 1)
- pcgf5a (polycomb group ring finger 5a)
- pcgf5b (polycomb group ring finger 5b)
- phc2a (polyhomeotic homolog 2a (Drosophila))

Further genes annotated to more specific terms (16):
phc3a phc2b bap1 asxl2 ezh1 phc3b cbx2 ezh2 rbbp7 suz12b eed aebp2 jarid2b cbx7b suz12a rbbp4

GO term: PcG protein complex
A chromatin-associated multiprotein complex containing Polycomb Group proteins. In Drosophila, Polycomb group proteins are involved in the long-term maintenance of gene repression, and PcG protein complexes associate with Polycomb group response elements (PREs) in target genes to regulate higher-order chromatin structure.
Identifier: GO:0031519
Synonyms: Polycomb Group protein complex
Parent terms: is a nuclear protein-containing complex
Child terms with annotated genes: ESC/E(Z) complex (9); PRC1 complex (12); PR-DUB complex (2)
